Set: TG(22:1(13Z)/20:3n6/22:5(4Z,7Z,10Z,13Z,16Z))
Species: Homo sapiens
Database: Harmonizome dataset HMDB Metabolites of Enzymes
Link: http://www.hmdb.ca/metabolites/HMDB51723
Set type: metabolite
Association: protein-metabolite associations by manual literature curation
Measurement: association by literature curation

Genes (34):
- APOA1 (apolipoprotein A1)
- APOA4 (apolipoprotein A4)
- APOA5 (apolipoprotein A5)
- APOB (apolipoprotein B)
- APOC3 (apolipoprotein C3)
- APOE (apolipoprotein E)
- CD36 (CD36 molecule (CD36 blood group))
- CEL (carboxyl ester lipase)
- CES1 (carboxylesterase 1)
- CETP (cholesteryl ester transfer protein)
- CPT1A (carnitine palmitoyltransferase 1A)
- CPT1B (carnitine palmitoyltransferase 1B)
- CPT2 (carnitine palmitoyltransferase 2)
- DGAT1 (diacylglycerol O-acyltransferase 1)
- DGAT2 (diacylglycerol O-acyltransferase 2)
- LIPA (lipase A, lysosomal acid type)
- LIPC (lipase C, hepatic type)
- LIPE (lipase E, hormone sensitive type)
- LIPF (lipase F, gastric type)
- LIPG (lipase G, endothelial type)
- LPL (lipoprotein lipase)
- MGLL (monoglyceride lipase)
- MOGAT1 (monoacylglycerol O-acyltransferase 1)
- MOGAT2 (monoacylglycerol O-acyltransferase 2)
- MOGAT3 (monoacylglycerol O-acyltransferase 3)
- MTTP (microsomal triglyceride transfer protein)
- P4HB (prolyl 4-hydroxylase subunit beta)
- PLB1 (phospholipase B1)
- PNLIP (pancreatic lipase)
- PNLIPRP1 (pancreatic lipase related protein 1)
- PNLIPRP2 (pancreatic lipase related protein 2 (gene/pseudogene))
- PNPLA3 (patatin like domain 3, 1-acylglycerol-3-phosphate O-acyltransferase)
- PNPLA4 (patatin like domain 4, phospholipase and triacylglycerol lipase)
- SLC27A1 (solute carrier family 27 member 1)
